Organism: Homo sapiens
Source: Enrichr library COVID-19 Related Gene Sets 2021
Set type: gene sets from coronavirus studies: infection signatures, host interactors and screen hits
Resource: https://maayanlab.cloud/covid19/

Genes (397):
MEF2A, CDH6, WNT9B, ZNF248, ATR, SNED1, RNF148, FCHO2, KCNA6, MSS51, ZBTB20, PAXBP1, NLGN1, ARHGAP42, FBN2, SCAF4, ZEB1, ANGPTL7, SNRK, RIN2, S100A4, RNF144A, FMOD, DDHD1, TCF4,
TRMT44, SYCP2, RBM45, RC3H1, SREK1, NID1, AMOTL2, SGCG, PURG, BLID, SLC2A12, ZNF407, ALKBH3, RPA4, YARS2, ELP4, TCF12, FER, SYDE2, SCN2A, RGS16, KLHL15, USP25, PTGER3, IL34,
ZNF365, ZNF300, HELZ, ESAM, PTBP2, ENPEP, PAX3, LPP, BRWD3, AMPD3, RIC1, GLMN, CARF, MCM9, GNG4, NBEAL1, DPH6, TRPS1, EPG5, ZNF292, SRSF11, CCNL1, THBS4, GREM2, GTF2H1,
RIMKLB, ACOT12, GLS, WSB1, CREBRF, SF3B1, RANBP17, ZMAT1, HUS1B, RGS1, CLK4, PDE1A, N4BP2, NPHP3, PPT2, MDM4, ITIH4, NFAT5, CPSF6, LDLRAD4, OTOGL, PHF14, RNF133, PAX9, CAPRIN2,
ORC1, C2CD5, HMCN1, PTPN2, LRCH3, MERTK, CDK17, SAAL1, VPS13B, METTL25, PCSK5, CCSER1, MYO9A, RFC3, ZNF280C, CPNE8, ZDHHC17, ZNF518A, UTRN, PTPRD, COQ3, TIAM2, RIF1, KRIT1, IGFBP4,
PENK, SYNPO2, RBM15, USP45, SMPDL3A, ALDH1L1, BNC2, ELK3, TARBP1, SFMBT2, PLAG1, RPS6KA6, CHSY3, LAMA2, SRSF5, SLC25A12, SLC3A1, MCM8, MAGI2, LONRF3, DGKH, GFPT2, PRRX1, LRP2, CUBN,
PIK3R1, AFG2A, DYSF, DCAF4, NDUFAF5, ANKRD28, HDAC9, RUNX2, WWOX, MSANTD2, CPXM2, LRRK2, NAV3, WASF3, LEF1, ZBED5, MTMR11, NRP1, PIEZO2, CEP192, TRANK1, SLC25A27, PDE4B, STARD9, ALG13,
THBS1, CDK8, PLAU, HFM1, PSPC1, GPR52, CD44, PDE3A, LRRC40, VTI1A, CCNT2, SORBS2, CD109, PHLDB2, CCSER2, ADAMTS3, DDX52, CNKSR2, LYST, THRB, CNTNAP4, COL14A1, KCNJ8, ZNF280D, ZRANB2,
NEDD4, RAPGEF6, PI15, USP53, TYW5, OSR2, TMEM161B, TTC28, TTI2, HBEGF, HDAC8, STPG2, PHKA1, PNISR, SRSF12, ZNF326, GEM, RASL11A, RECQL, CCDC80, TTC6, REV1, APOLD1, SETD5, FNBP4,
CNTLN, TFAP2A, EDNRA, SEMA3C, ERC2, BTBD16, RASA1, USP15, COMP, AQP6, SEC24B, HECTD2, PLK2, NID2, GJD4, MYSM1, RHOJ, TRPM3, NDST3, MPDZ, SLC38A6, TGFB1I1, RUNX1T1, SESTD1, GJC1,
ADAMTS12, FBN1, CCDC141, PARP4, GEN1, TET2, HSF5, CCDC102B, RAD51B, PLEKHH2, SENP5, SLC41A3, ZCCHC7, PTHLH, BACH2, IGFBP7, THBS3, EPC1, EGFL7, COL24A1, IKZF5, DAAM1, BCAS3, SLC25A21, ALX1,
LAMA4, SCARA5, ORC4, TDRD3, RAPGEF4, VEGFC, TIAL1, COL10A1, KANSL1L, SNCAIP, GGNBP2, VCL, CHIC1, REV3L, ECM2, ARHGAP28, SYT15, FAM76B, LHX6, KCTD9, PRPF39, FAT4, CRISPLD1, PRKD1, ADGRV1,
VCAN, JMJD1C, PTGS2, PRR16, PEG10, CBLB, ZSWIM6, QPCT, THOC2, GRIA1, ELMO1, MAP2, EIF5, DOCK7, PDE4D, BRCA2, RRH, DPP6, XRN1, TTC21B, COL16A1, DCN, PCDH18, PLCB1, RBMS1,
TENM1, ADAMTS15, RAPGEF2, PIAS2, GAS2L3, SCML1, ASIP, FREM1, CHIC2, ARHGAP6, BCL6B, CD34, STON1, MEF2C, DTL, KLHL23, HBS1L, LTBP1, DLC1, STAG1, THSD7A, TCERG1, SLC9A9, CEP85L, CLEC3B,
DIAPH2, ZFC3H1, OLFML1, MYCBP2, ATRNL1, ARGLU1, KERA, PARP8, GARNL3, COL11A1, GJA4, ADAMTS6, DCHS2, ST7, SFPQ, SAMD8, KIAA0408, ZNF644, NR1D1, MLLT10, TMTC2, MED13L, PLEKHO1, EFNA1, ADAMTS5,
RALGAPA1, SLC25A36, PPIP5K2, VAV3, KLF10, B4GALT6, PRKDC, POU5F2, RNPC3, COL8A1, HACD1, TDRD15, BAZ2B, SOX5, MST1R, GTF2A1L, XRCC4, NKTR, SELE, TLN2, TDRD6, RYR3

Gene list: Top 500 down genes for SARS-CoV-2 infection Day 14 in ferret nasal turbinates from GSE160824
Study: GSE160824
